Gene list: Asplenia
Species: Homo sapiens
Database: Enrichr library GeDiPNet 2023
Set type: genes associated with a disease
Resource: http://gedipnet.bicnirrh.res.in/

Genes (76):
ACVR2B AIRE ATRX B9D1 B9D2 CC2D2A CCDC39 CCDC40 CCNO CEP290 CEP55 CERS1 CFAP298 CFAP300 CRIPTO CSPP1 DNAAF1 DNAAF11 DNAAF19 DNAAF2 DNAAF3 DNAAF4 DNAAF5 DNAAF6 DNAH1
DNAH11 DNAH5 DNAI1 DNAI2 DNAJB13 DNAL1 DRC1 DRC2 DRC4 DYNLT2B FOXF1 GAS2L2 GDF1 GUCY2C HYDIN LEFTY2 LRRC56 MCIDAS MKS1 MMP21 MYCN NME8 NPHP3 ODAD1 ODAD2
ODAD3 ODAD4 OFD1 ORAI1 RPGR RPGRIP1 RPGRIP1L RPSA RSPH1 RSPH3 RSPH4A RSPH9 SPAG1 STIM1 STK36 TCTN2 TMEM107 TMEM216 TMEM231 TMEM67 TWIST1 WDPCP WNT3 ZEB2 ZIC3
ZMYND10
